# ulcerative stomatitis

Organism: Homo sapiens
Source: Harmonizome dataset DISEASES Text-mining Gene-Disease Association Evidence Scores
Set type: disease
Association: gene-disease associations from automated text-mining of biomedical literature
Measurement: association by text-mining

Genes (22):
- TP63 (tumor protein p63)
- CGB7 (chorionic gonadotropin subunit beta 7)
- CGB5 (chorionic gonadotropin subunit beta 5)
- CGB3 (chorionic gonadotropin subunit beta 3)
- CGB8 (chorionic gonadotropin subunit beta 8)
- NME1 (NME/NM23 nucleoside diphosphate kinase 1)
- CYP4V2 (cytochrome P450 family 4 subfamily V member 2)
- TCN2 (transcobalamin 2)
- CD4 (CD4 molecule)
- CD79A (CD79a molecule)
- CD68 (CD68 molecule)
- GNRH1 (gonadotropin releasing hormone 1)
- AR (androgen receptor)
- TP53 (tumor protein p53)
- MPO (myeloperoxidase)
- TNFRSF1A (TNF receptor superfamily member 1A)
- TRH (thyrotropin releasing hormone)
- PRL (prolactin)
- FGF2 (fibroblast growth factor 2)
- PGR (progesterone receptor)
- FTH1 (ferritin heavy chain 1)
- FTL (ferritin light chain)
